Parabrachial nucleus, medial division, external medial part
Mus musculus (genes given as human orthologs), Harmonizome dataset Allen Brain Atlas Adult Mouse Brain Tissue Gene Expression Profiles

Set type: tissue
Association: gene-tissue associations by differential expression of gene across tissues
Measurement: gene expression by in situ hybridization

High expression (627):
WDR54, NOP14, ITIH4, GMPPB, ARFGEF2, PFKFB2, CCDC14, PTH, NFE2L3, RPGRIP1L, MCOLN3, CCDC6, TRIM14, PSIP1, GPR68, FCHSD1, ZCCHC4, TMC2, ZNF449, KRT26, NOL9, UPP2, TMEM238, MMS22L, RCE1,
NALCN, AGK, MRPL16, ESRP2, TBP, NUDT2, DNTTIP1, TCHP, MTA3, AP4E1, RERE, FIRRM, ABCC10, RPS8, RBAK, ARMCX1, PCDH9, SESN2, MSANTD1, MADD, ZFP30, KANSL3, SKA2, UPK2, ADNP,
CLCA4, DNAJC12, RECQL, SF3B4, TMEM150B, MTMR4, EDN1, ZNF266, ZNF143, RND3, SMAD7, FMC1, NSUN4, NDUFB4, CENPC, HERPUD1, SOCS5, ZNF335, CPM, MEIS3, HCCS, SUMO3, PDCD2, SERPINE1, IL40,
KLK10, PDRG1, PLAU, ELP5, DDX1, RRN3, SDHAF2, TCERG1L, CLEC4M, SALL2, PCGF3, AP5Z1, CEP295, RHBDD3, ETFBKMT, HMGXB4, SLC35D3, ORC3, ZFYVE1, SCRG1, KRT40, ITPRID1, TFE3, PPP2R5B, ITGB1BP2,
FARSA, PIDD1, GANC, FCHSD2, MGAT4C, GAL3ST1, WNK4, PARD3B, FXN, LY86, WDR59, GARIN2, HIBCH, BRMS1, SAR1B, ACSL5, PRR5L, SLC19A2, EMID1, GIGYF1, PLPP4, WTAP, SPSB3, SAXO6, TMEM202,
ORC5, CAD, CITED2, UBR7, NAP1L5, MUTYH, RHOBTB1, NRSN2, CD84, ANO10, BLOC1S6, OAS2, AP4B1, NSMCE2, ZKSCAN1, PHF14, CTR9, PHTF1, ANKRD16, ZNF274, SEM1, FMO2, NECAP1, OTUD6B, TAMM41,
OR51I1, MIPOL1, DBT, TNNI3, DNAJC18, VGLL2, CDX4, S100A1, PAM, SIMC1, GSC, ZMAT1, PXN, SMARCAL1, ZNF329, DNM1, NUP210L, ROBO3, EEA1, EIF4E3, IQCB1, MAF1, SAT1, GIMAP1-GIMAP5, HABP4,
DPEP3, TXNL4A, NOM1, ACP1, TMOD2, CHPF2, CHCHD7, FAM47A, ARHGAP36, TCF7L1, FABP2, ELK4, CCDC70, GPR39, CABLES2, NABP1, CCT8L2, SARNP, ST8SIA2, POR, NOG, CFAP184, SPR, UPK1A, CPAP,
MYADML2, ZP2, HNRNPU, DTNB, NOP10, RCBTB1, TEFM, ARHGDIB, HNRNPH2, SMIM14, EPC2, TRADD, ZFAND5, SRGAP2, GJA5, SGF29, PAIP2, SYMPK, DDB2, COMMD9, CAVIN3, TIGD5, IKBIP, FBXL2, CLDN17,
MOCS3, GHRL, MTMR2, KIRREL1, PRR14L, NFAT5, VPS50, C14orf93, NIPBL, MSTO1, USP25, MAST1, RASGRF1, ARPC5L, TCAF1, SNRPD1, CXCR3, CERS1, ATXN2, NXPH4, UBE2U, XKR6, SUGP2, PEAR1, TMEM207,
BCLAF1, AGPAT4, LRRC75B, TRIM36, CEP290, JAZF1, FOXP3, POLR3D, HINT3, SPOP, IRAK1BP1, PLA2G2F, LRRC1, CGRRF1, XPO6, CYREN, SPIRE2, KRT39, ELL, GOLIM4, KMO, LIN28A, ITGB1BP1, ZMYM1, TREH,
ATE1, FAIM, ENPP4, FAM78A, TSC1, PCED1A, COIL, FKBP8, PTPRE, PCDHA2, SQSTM1, WDFY3, KLF8, LLPH, PCDHGB3, KCNJ10, ERI2, LOC101928991, RANBP6, C6orf47, ASTE1, NIT1, SYT3, GPX4, TUBE1,
OPRK1, TRIM47, VPS37D, PABPC1L, PHF12, UNC13D, BEND5, CCSER2, RPS26, NSUN3, LOC100129924, S100A3, LAMA1, SET, SQLE, APLP2, MPC1, TOP1MT, PFKM, THG1L, C9orf50, EIF3A, CIMIP4, MAEA, HBP1,
TSKS, UBD, EIF4E, MYO1D, CFAP70, EXPH5, LILRB4, RIPOR3, FBXO24, TREML1, BTBD6, SLC37A4, NELFE, PSPC1, BCL7B, DEGS1, HARS1, CHTF8, PDE12, C3orf62, PTPN21, SAXO2, SLC8A3, TMEM128, ARL4C,
ARID1A, CENPN, TMEM185A, STAR, ETF1, SLC71A1, RPS18, ITGA9, LPCAT2, BFAR, B3GALNT2, PITPNM1, CDK14, ESRRG, ST8SIA6, METTL16, MAGEA10, ABCA6, EAF1, MAPKAPK5, NEUROD4, PUF60, GTF2B, SEMA3D, APLN,
GP9, PPP1R14B, TMEM52, TMEM213, SRP19, NKAPL, IL10RA, SULT2B1, PCOLCE2, DGAT1, DGKZ, CCDC9B, CCR3, CEP15, SIRPB1, UBXN2A, SNX14, TSLIG1, ANKDD1B, ACTR1A, ZCCHC2, ZNF32, RABGEF1, SLC38A9, TRIM63,
RNF103, IGFBP1, MAPRE3, TRNAU1AP, TRPC3, FRS2, SLC34A2, RGP1, KLHL1, CCPG1, ARHGEF6, GSTM4, PPP6R3, GLUD1, MAP7D3, B3GNT5, RUNDC3B, LRRC24, GOLGA4, RPL13A, NAXE, RBL2, PRDX1, CCDC177, CCDC171,
CYP27B1, PMS2, FBXO40, DAB2, TRAPPC3, ITGAE, CLIC3, TIMM9, DNAJB14, FITM2, SCO1, AKTIP, FBXO21, TSG101, AP5S1, TMT1B, TMEM41A, NOX1, SH3TC2, ZKSCAN2, DSG1, DHTKD1, PLA2G1B, PPP1R3G, NR1D2,
IL4R, CDC42BPA, WDR41, KLF3, G6PC2, FEZ2, VPS41, APOH, FLJ22184, MED20, UFD1, C6orf136, RASGRP4, FBXW10, TSPO2, MARVELD3, GATA3, CTCF, TAL2, THOC1, AK8, CPVL, CNTNAP1, TTLL5, PIM2,
CCDC148, SCAND1, ZC3HAV1, NYAP1, CLCN6, TRIM71, PSTPIP2, RWDD1, CCNT2, FTO, BTBD2, TTC1, MYOM2, HIRA, PLXNA2, MRM1, JMJD6, F9, PRR15, LTBP1, RC3H1, ZNF420, MLST8, FLYWCH1, HIGD1A,
MAGI2, OSER1, DEPP1, OR5AR1, PLOD1, RGR, PCSK1, DNMT1, SPRY4, DIDO1, PPL, PPP2R2B, GPLD1, ROGDI, CBLIF, EMC7, PLIN3, SLC6A4, ERH, CNBP, RFTN2, CLTA, ZFP62, IL6ST, MEX3C,
NAALADL2, SSC5D, RICTOR, TCAIM, CISD2, CCR7, LCMT2, LIMK2, STAM, HJV, FAM32A, FAM107A, SRP72, PGM3, DCAF10, MS4A1, KLHDC3, GIT2, PITX1, TFAP2B, CFAP20, SLC35E1, MAGEA11, PCDHB3, MSMO1,
PSMD7, RBMS3, OPRM1, ZDHHC1, HOXA5, FOXR2, URGCP, APEH, ZNF646, MYO6, SIX2, PSAT1, PCYT2, RAMAC, RHOT1, SLC1A6, BACE1, SLC25A27, IGDCC4, CAPZB, ESRRB, GNPDA1, TDP2, SLC71A2, CRYGN,
PDZK1, PRCC, N4BP2, EIF2AK2, CYB5R2, ZFP82, ZNF212, MMP24, PIGS, RPS6KA1, CUBN, ZDHHC3, STOX1, TIFAB, ACHE, LCAT, TATDN2, RHBDL2, FMOD, KCTD10, SSRP1, FAM221B, SLC12A1, TBX22, IGSF10,
ECI2, PCDHGA8, MYORG, SCNM1, HBEGF, DPF3, ASXL2, RMP64, CDIN1, ATP6V0B, ZHX2, CMC1, RSL1D1, STAC, RXRB, CD2AP, ITGA2, SARS1, THOC7, ATP9A, PCP2, CLDND2, ERRFI1, PYCR3, PRR29,
MRFAP1, DPM2

Low expression (459):
WDR74 AP5M1 PLAC1 CD46 EIF4ENIF1 KCNH6 EXOSC2 LTF CLEC4G ANKRD28 COMMD3-BMI1 MUSK SHMT1 UQCRQ NFIA CRIP1 RSPH3 SLC25A44 TMEM160 AP1G1 UTP18 SLC1A5 THUMPD1 SCN7A DNAH2
PLEKHM1 LRR1 GEMIN5 EHD2 NFATC2IP TRIB3 KDF1 PPIH RAMP2 PHF7 IL13RA1 GAS2L1 FLRT1 LCN10 TAF7L ANXA13 PRPH2 PPP1R9A QPRT CYTH2 PKP4 SLC25A32 PWP1 VKORC1 IFT56
TSPAN33 LPAR5 SNAI3 RFX3 NEURL4 ERCC8 SUPT6H BTK SEC16A ETNK2 GLMP POU4F3 MRPS23 NPY2R RNF186 XKR5 OR4C45 TLR9 ZC3H12B TMEM38A SPEF1 CDRT4 IL12RB1 RSPO2 CD86
SPCS2 OR10C1 TNFSF8 KLK7 GPR179 MED7 CD80 RAB11FIP3 LIPK DNAI3 FJX1 NNMT CD19 THAP2 GPX8 RAG1 CADM2 SLC44A5 C10orf71 TXN2 CCDC134 TOE1 AP3B1 ANGEL2 GUCY1B1
ADAM17 PAXX ABL2 IP6K2 IBA57 PGPEP1L MYCBPAP CNN1 GRHL2 NDUFA7 ATG9B SYCE3 TFDP2 LSM10 TRPV1 SAG RCC1L ADCY6 CRISPLD1 FERMT2 EXOC7 UGT3A1 ADH1C SLC25A35 MTMR10
KRT17 ENGASE MIOS SIDT1 SLCO6A1 ZNF790 CSGALNACT1 POGLUT2 COPS7A FBXW4 ARHGAP30 POLR3C HDGFL2 ANO2 SECTM1 STXBP2 WDSUB1 CD320 PXMP2 PCGF1 ACVR1C SFXN2 BAIAP2L2 CD5L ZNF263
WIPF1 SCUBE3 HLX ARAF TIPE1 PNRC2 TRAK2 MMS19 CYP3A5 SLTM FCHO2 TMPRSS11D POLD1 FZD2 RMDN2 IGSF8 SLC44A4 ERP29 MAP3K10 LRRC42 LYPD3 MED13 IL34 PUDP SMYD1
ANAPC13 KAT14 ADAMTS13 LRIT2 CCDC117 HNF4G ROS1 SPEN TMEM248 NCK2 TIMM22 ATP6V1E1 SETBP1 UGGT2 LIN9 RPS27L GJB2 AGR3 KEL CREBZF PPP1CA SCARF2 DNAJC17 COL2A1 RNASE2
TWF2 WDR86 CYP17A1 SLPI SLC4A1 RAB29 OR2T6 GNG12 E2F3 UNG SLC16A10 PIK3CG ZNF579 NRARP BSPRY CLDN19 CNGA1 CHIA RRAS ZNF507 TRAF4 TAPBPL CCNB2 OTULINL PELI1
SSPN FSHR RFX2 VPS4A C10orf62 OR6N1 THBD DNAAF6 DAPP1 ZC2HC1B C1S RTCB CASR TMEM38B SLC1A7 RXRG RRAS2 RNF135 FBXL6 LRRC57 CEP112 RIN1 BPIFB4 STOML3 COP1
C11orf86 DBN1 SNTA1 RPS6KA2 MSX2 CXCL6 RLBP1 SYCN COL6A2 DAPL1 HDAC4 MYO3B TMEM161B ZC3H10 ZNF428 VIP MMP16 GCNT2 AGR2 CTSS RNF2 EPRS1 PITX3 AQP5 TMEM114
PGAM1 PRDM9 AQR HDDC3 POC1A RSU1 C16orf96 SAA2-SAA4 MTCH1 RHBDF1 DNASE1L2 SYTL5 CRABP2 FILIP1 CST7 GORASP1 CRTC3 MTIF2 IL17B UTS2B RPL30 OLA1 MOS TTLL6 TMEM79
CCNJ GP6 WNT5A RIOK1 PRKCB HEBP2 RNF144A XRCC2 TICAM1 MBL2 MEGF8 RHOC MCRS1 FREY1 GABRA5 PKD1L2 ME3 HTT CIMIP2B STX17 ALOXE3 TTC14 TMC7 CENPH MCM2
CTBP1 UQCRC1 PPIC CWH43 GBP5 NXPH2 SMG7 ALDH3B1 LMAN2L MAP3K11 VPS11 UPF3B PNMA2 LUM UTP15 CCDC81 CHRM4 CALHM5 LYPD6 VSTM4 SLC2A4 GTF3C5 EMILIN3 PIK3C2G ARMC2
CACNA1D IMP3 PUS10 CATSPERZ MPZL2 AKAP3 CSPP1 TNN BHLHE23 RPA3 BMP3 RBBP8 PPEF2 A4GALT CHEK1 RPAP3 NCOA2 PIGF SRMS KRT23 DCX PPRC1 CXCL10 CLEC18B MAML3
EEF1B2 SERP1 CLSPN NIN B3GALT1 ALX4 ACOT8 SPEM2 HSF2 TTC27 SMPD2 MRPL11 MORN1 VWA3A MAP1S TRUB1 UTP4 SLC11A1 UBE2T RPS10 ASB14 TNFSF13 CFAP251 XIRP1 BACH2
MICU2 IL6 DDX39A DPM3 WNT9A PRPF38B ALDH1B1 TMEM237 SLFN5 HPX BRD7 ALKBH3 TIPARP TAB1 GORASP2 BNIP2 MARCHF5 GSTM1 LPXN TNR ABHD14A TMTC1 NR4A1 SLC35A1 USP49
GADL1 COQ8B ACOT12 C19orf47 FBXL7 HGH1 ITGA1 ARID5A SLC35B3 ASNSD1 APEX2 TMEM62 CD180 OR10Q1 ARPP19 HAO2 FGF19 TNFAIP2 BLOC1S3 METTL18 PKD1L1 SFT2D2 LINGO2 C11orf58 GUCY2C
PIK3C2A RPSA STMND1 PEX26 TRIR LXN ZNF267 KLHL42 GPRASP1
